Organism: Homo sapiens
Source: Probes & Drugs

Targets (10):
- ABCB11 (ATP binding cassette subfamily B member 11): biochemical pActivity 4.89; cellular pActivity 5.39
- DRD1 (dopamine receptor D1): biochemical pActivity 4.77
- DRD3 (dopamine receptor D3): biochemical pActivity 4.89
- HTR1A (5-hydroxytryptamine receptor 1A): biochemical pActivity 4.82
- OPRM1 (opioid receptor mu 1): biochemical pActivity 4.79
- PGR (progesterone receptor): biochemical pActivity 4.98
- SLC6A2 (solute carrier family 6 member 2): biochemical pActivity 4.53
- SLC6A3 (solute carrier family 6 member 3): biochemical pActivity 4.54
- SLCO1B1 (solute carrier organic anion transporter family member 1B1): cellular pActivity 5.49
- SLCO1B3 (solute carrier organic anion transporter family member 1B3): cellular pActivity 5.57

Compound: erythromycin propionate
